Organism: Homo sapiens
Source: Enrichr library Rummagene signatures
Set type: gene sets mined from supplementary tables of open-access papers
Resource: https://rummagene.com/

Labelled up (102):
- ADGRG1 (adhesion G protein-coupled receptor G1)
- ALK (ALK receptor tyrosine kinase)
- AP1G1 (adaptor related protein complex 1 subunit gamma 1)
- ARHGEF28 (Rho guanine nucleotide exchange factor 28)
- ASPM (assembly factor for spindle microtubules)
- AURKA (aurora kinase A)
- BCCIP (BRCA2 and CDKN1A interacting protein)
- BIRC5 (baculoviral IAP repeat containing 5)
- BLM (BLM RecQ like helicase)
- BRCA1 (BRCA1 DNA repair associated)
- BUB1B (BUB1 mitotic checkpoint serine/threonine kinase B)
- C1R (complement C1r)
- CBR4 (carbonyl reductase 4)
- CCNA2 (cyclin A2)
- CCNB1 (cyclin B1)
- CDC20 (cell division cycle 20)
- CDC25A (cell division cycle 25A)
- CDH4 (cadherin 4)
- CDKN3 (cyclin dependent kinase inhibitor 3)
- CENPA (centromere protein A)
- CENPF (centromere protein F)
- CENPU (centromere protein U)
- CEP192 (centrosomal protein 192)
- CFH (complement factor H)
- CHD7 (chromodomain helicase DNA binding protein 7)
- CKS2 (CDC28 protein kinase regulatory subunit 2)
- DHFR (dihydrofolate reductase)
- DHFR2 (dihydrofolate reductase 2)
- DLGAP5 (DLG associated protein 5)
- DNMT1 (DNA methyltransferase 1)
- DSCC1 (DNA replication and sister chromatid cohesion 1)
- DSE (dermatan sulfate epimerase)
- DTL (denticleless E3 ubiquitin protein ligase adapter)
- ECT2 (epithelial cell transforming 2)
- ENDOG (endonuclease G)
- ESPL1 (extra spindle pole bodies like 1, separase)
- EZH2 (enhancer of zeste 2 polycomb repressive complex 2 subunit)
- FANCI (FA complementation group I)
- FEN1 (flap structure-specific endonuclease 1)
- FOXM1 (forkhead box M1)
- GINS1 (GINS complex subunit 1)
- H2AC4 (H2A clustered histone 4)
- H2AC8 (H2A clustered histone 8)
- H2BC13 (H2B clustered histone 13)
- HMGB2 (high mobility group box 2)
- IKBKB (inhibitor of nuclear factor kappa B kinase subunit beta)
- KIF11 (kinesin family member 11)
- KIF15 (kinesin family member 15)
- KIF18B (kinesin family member 18B)
- KIF20A (kinesin family member 20A)
- KIF2C (kinesin family member 2C)
- KIF4A (kinesin family member 4A)
- KIF4B (kinesin family member 4B)
- LIG1 (DNA ligase 1)
- LRBA (LPS responsive beige-like anchor protein)
- LYSET (lysosomal enzyme trafficking factor)
- MAD2L1 (mitotic arrest deficient 2 like 1)
- MCM2 (minichromosome maintenance complex component 2)
- MCM3 (minichromosome maintenance complex component 3)
- MCM5 (minichromosome maintenance complex component 5)
- MELK (maternal embryonic leucine zipper kinase)
- MIS18A (MIS18 kinetochore protein A)
- NCAPG2 (non-SMC condensin II complex subunit G2)
- NDC80 (NDC80 kinetochore complex component)
- NEK2 (NIMA related kinase 2)
- NEMP1 (nuclear envelope integral membrane protein 1)
- NPTX2 (neuronal pentraxin 2)
- NUP93 (nucleoporin 93)
- NUSAP1 (nucleolar and spindle associated protein 1)
- PBK (PDZ binding kinase)
- PCLAF (PCNA clamp associated factor)
- PCNA (proliferating cell nuclear antigen)
- PIMREG (PICALM interacting mitotic regulator)
- PRC1 (protein regulator of cytokinesis 1)
- PTTG1 (PTTG1 regulator of sister chromatid separation, securin)
- PTTG2 (pituitary tumor-transforming 2)
- PTTG3P (pituitary tumor-transforming 3, pseudogene)
- RACGAP1 (Rac GTPase activating protein 1)
- RAD51C (RAD51 paralog C)
- RFC4 (replication factor C subunit 4)
- RNASEH2A (ribonuclease H2 subunit A)
- RRM2 (ribonucleotide reductase regulatory subunit M2)
- SAC3D1 (SAC3 domain containing 1)
- SMC4 (structural maintenance of chromosomes 4)
- SPAG5 (sperm associated antigen 5)
- ST6GAL1 (ST6 beta-galactoside alpha-2,6-sialyltransferase 1)
- TACC3 (transforming acidic coiled-coil containing protein 3)
- TBC1D31 (TBC1 domain family member 31)
- TK1 (thymidine kinase 1)
- TMX1 (thioredoxin related transmembrane protein 1)
- TOP2A (DNA topoisomerase II alpha)
- TOPBP1 (DNA topoisomerase II binding protein 1)
- TPX2 (TPX2 microtubule nucleation factor)
- TRIP13 (thyroid hormone receptor interactor 13)
- TYMS (thymidylate synthetase)
- UBE2C (ubiquitin conjugating enzyme E2 C)
- UBR7 (ubiquitin protein ligase E3 component n-recognin 7)
- VRK1 (VRK serine/threonine kinase 1)
- ZBTB1 (zinc finger and BTB domain containing 1)
- ZNF318 (zinc finger protein 318)
- ZWILCH (zwilch kinetochore protein)
- ZWINT (ZW10 interacting kinetochore protein)

Gene set: PMC3766266-1476-4598-12-70-S2.xlsx-DePreterMcArdleWilzén 12 Up-GeneID
Study: PMC3766266
